Organism: Danio rerio
Source: FishEnrichr library GO Biological Process 2018
Set type: genes annotated to a Gene Ontology biological process

Genes (13):
- gata4 (GATA binding protein 4)
- rap1aa (RAP1A, member of RAS oncogene family a)
- tbxta (T-box transcription factor Ta)
- rap1b (RAP1B, member of RAS oncogene family)
- snai1b (snail family zinc finger 1b)
- tdgf1 (teratocarcinoma-derived growth factor 1)
- chrna1 (cholinergic receptor nicotinic alpha 1 subunit)
- gata6 (GATA binding protein 6)
- eaf2 (ELL associated factor 2)
- gata5 (GATA binding protein 5)
- tbx16 (T-box transcription factor 16)
- kmt2d (lysine methyltransferase 2D)
- eaf1 (ELL associated factor 1)

Gene set: convergent extension involved in organogenesis (GO:0060029)
